Organism: Homo sapiens
Source: GeneSigDB
Tissue: Stomach
Study organism: Human
Platform: Clontech_Atlas_13K
Source paper: PMID 19881313, Table1c1

Genes (9):
- CRABP2 (cellular retinoic acid binding protein 2)
- STXBP2 (syntaxin binding protein 2)
- M6PR (mannose-6-phosphate receptor, cation dependent)
- RAD23A (RAD23 nucleotide excision repair protein A)
- RPL27A (ribosomal protein L27a)
- YWHAZ (tyrosine 3-monooxygenase/tryptophan 5-monooxygenase activation protein zeta)
- LAMP2 (lysosome associated membrane protein 2)
- IRF9 (interferon regulatory factor 9)
- RAB35 (RAB35, member RAS oncogene family)

Signature: Stomach_Nakamura09_9genes
Table 1. Genes Related to the Sensitivity to CDDP (cisplatin)
